Organism: Rattus norvegicus
Source: Reactome, Enrichment Map gene sets
Note: members projected from human orthologs

Genes (6):
- Hhip (Hedgehog-interacting protein)
- Ptch1 (patched 1)
- Ihh (Indian hedgehog signaling molecule)
- Shh (sonic hedgehog signaling molecule)
- Cdon (cell adhesion associated, oncogene regulated)
- Dhh (desert hedgehog signaling molecule)

Pathway: Ligand-receptor interactions
Identifier: 10185609
